Organism: Homo sapiens
Source: Harmonizome dataset Reactome Pathways 2024
Set type: pathway
Association: protein-pathway associations from curated pathways
Measurement: association by literature curation

Genes (26):
C1QA, C1QB, C1QC, C1R, C1S, C2, C3, C4A, C4B, CFB, CFD, CFP, COLEC10, COLEC11, CRP, FCN1, FCN2, FCN3, GZMM, IGH, IGL, IGLL5, LOC102723407, MASP1, MASP2,
MBL2

Gene list: Initial triggering of complement
Link: https://reactome.org/PathwayBrowser/#/R-HSA-166663
